Gene list: sagittal sinus thrombosis
Species: Homo sapiens
Database: Harmonizome dataset DISEASES Text-mining Gene-Disease Association Evidence Scores
Set type: disease
Association: gene-disease associations from automated text-mining of biomedical literature
Measurement: association by text-mining

Genes (20):
- PROS1 (protein S)
- ASRGL1 (asparaginase and isoaspartyl peptidase 1)
- SERPINC1 (serpin family C member 1)
- BLVRA (biliverdin reductase A)
- F5 (coagulation factor V)
- CTSH (cathepsin H)
- LAX1 (lymphocyte transmembrane adaptor 1)
- F2 (coagulation factor II, thrombin)
- PLAT (plasminogen activator, tissue type)
- F3 (coagulation factor III, tissue factor)
- PIGA (phosphatidylinositol glycan anchor biosynthesis class A)
- FIP1L1 (factor interacting with PAPOLA and CPSF1)
- COX5A (cytochrome c oxidase subunit 5A)
- F8 (coagulation factor VIII)
- C3 (complement C3)
- CBS (cystathionine beta-synthase)
- PDGFRA (platelet derived growth factor receptor alpha)
- SST (somatostatin)
- THBD (thrombomodulin)
- F7 (coagulation factor VII)
